Organism: Mus musculus
Source: Enrichr library MGI Mammalian Phenotype 2017
Set type: genes associated with a phenotype

Genes (22):
Adora2b Aoc3 Ccr1 Ccr2 Ccr5 Cdh5 Cttn Cxcr3 Edil3 Esam F3 Glg1 Gnai2 Itga4 Itgal Itgam Lilrb4a Lsp1 S100a9 Sell Tlr2 Vim

Gene list: MP:0009858 abnormal cellular extravasation
